Organism: Mus musculus
Source: Mouse Genome Informatics, Mammalian Phenotype annotations of single-gene genotypes

Genes whose perturbation gives this phenotype (4):
- Itk (IL2 inducible T cell kinase): Itk<tm1Ljb>/Itk<tm1Ljb> PMID:19416854
- Lat (linker for activation of T cells): Lat<tm2.1Mal>/Lat<tm2.1Mal> PMID:12970761
- Sit1 (suppression inducing transmembrane adaptor 1): Sit1<tm1Lsmn>/Sit1<tm1Lsmn> PMID:16107703
- Tcra (T cell receptor alpha chain): Tcra<tm1Mom>/Tcra<tm1Mom> PMID:18242214

Further genes annotated to more specific terms (1):
- B2m (beta-2 microglobulin)

Phenotype: increased mature gamma-delta T cell number
increased number of a mature T cell expressing an gamma-delta T cell receptor complex
Identifier: MP:0008353
Synonyms: increased mature gamma-delta T lymphocyte number; increased mature gamma-delta T-cell number; increased mature gamma-delta T-lymphocyte number
Parent terms: is a abnormal mature gamma-delta T cell morphology; is a increased gamma-delta T cell number
Child terms with annotated genes: increased gamma-delta intraepithelial T cell number (2)
